Organism: Mus musculus
Source: Alliance of Genome Resources disease annotations
Evidence codes: IEA electronic annotation

Associated genes (2):
- Fos (Fos proto-oncogene, AP-1 transcription factor subunit): marker via orthology, IEA based on Fos (Rno)
- Ptgs2 (prostaglandin-endoperoxide synthase 2): implicated via orthology, IEA based on Ptgs2 (Rno)

Disease: Wernicke encephalopathy
A brain disease that is characterized by the presence of neurological symptoms of ophthalmoplegia, ataxia, and confusion caused by biochemical lesions of the central nervous system after exhaustion of B-vitamin reserves, in particular thiamine (vitamin B1).
Identifier: DOID:2384
Synonyms: Cerebral Beriberi; Encephalopathy, Wernickes; Gayet Wernicke Encephalopathy; Wernicke's Disease; Wernicke's Encephalopathy; Wernicke's Superior Hemorrhagic Polioencephalitis
Parent terms: is a thiamine deficiency disease; is a Alcohol-Related Disorders; is a Metabolic Brain Diseases
